P450-containing electron transport chain
Xenopus laevis, Gene Ontology annotations

A electron transport chain in which one or more electron carriers operate to transfer electrons from donors to a cytochrome P450 protein or domain. Electron carriers operating in this chain include FAD-containing flavoproteins or domains, FMN domains, ferredoxins and cytochrome b5. The reduced cytochrome P450 functions as the terminal oxidase and participates in a wide range of biochemical pathways.

Identifier: GO:0140647
Parent terms: is a electron transport chain
Aspect: biological process
Evidence codes: IEA electronic annotation

Genes annotated directly: acts upstream of or within, IEA (4):
fdx2.L, fdx1.S, fdx1l.2.L, fdx1.L
